Organism: Danio rerio
Source: FishEnrichr library GO Biological Process GeneRIF
Set type: genes linked to the term through PubMed papers that mention both

Genes (13):
clocka cxcl12a etv5a fgf10b fgf3 fli1 fn1a lef1 msgn1 nomo smad3a tbx16 tbx5a

Gene set: mesodermal cell differentiation (GO:0048333)
